# ATP-dependent diacylglycerol kinase activity

Organism: Escherichia coli K-12
Source: Gene Ontology annotations
Aspect: molecular function
Evidence codes: EXP inferred from experiment; IBA biological aspect of ancestor; IDA direct assay; IEA electronic annotation

Catalysis of the reaction: a 1,2-diacyl-sn-glycerol + ATP = a 1,2-diacyl-sn-glycero-3-phosphate + ADP + H+.

Genes annotated directly (2):
- dgkA (diacylglycerol kinase): enables, IDA PMID:218816; IDA PMID:2828054; EXP PMID:2984194; EXP PMID:6277376; 3 more
- yegS (lipid kinase YegS): enables, IBA

Identifier: GO:0004143
Synonyms: diacylglycerol kinase activity (ATP)
Parent terms: is a lipid kinase activity; is a phosphotransferase activity, alcohol group as acceptor
